# Specification of the neural plate border

Organism: Rattus norvegicus
Source: Reactome, Enrichment Map gene sets
Note: members projected from human orthologs

Genes (3):
- Tfap2a (transcription factor AP-2 alpha)
- Tfap2b (transcription factor AP-2 beta)
- Tfap2c (transcription factor AP-2 gamma)

Identifier: R-RNO-9834899.1
